Organism: Homo sapiens
Source: Human Protein Atlas (part 2 of 2)

Genes, continued:
- TUBA8 (tubulin alpha 8): (group enriched, 2.8 nTPM)
- MS4A3: (immune cell enriched, 2692.2 nTPM)
- EFR3B (EFR3 homolog B): (immune cell enhanced, 1.3 nTPM)
- CLINT1: (immune cell enriched, 751.5 nTPM)
- YPEL3: (group enriched, 23.2 nTPM)
- CARD6: (immune cell enhanced, 27.4 nTPM)
- RIN3: (group enriched, 35.9 nTPM)
- SPINK9: (immune cell enhanced, 6.4 nTPM)
- LTC4S: (group enriched, 20.4 nTPM)
- MYL10: (immune cell enhanced, 1.9 nTPM)
- LMBRD2 (LMBR1 domain containing 2): (immune cell enriched, 10.6 nTPM)
- TGFB1I1: (immune cell enriched, 9.5 nTPM)
- TRIM49D2: (immune cell enriched, 32.0 nTPM)
- LRP12: (immune cell enriched, 47.2 nTPM)
- SV2C: (immune cell enriched, 1.5 nTPM)
- SULT1B1: (group enriched, 10.6 nTPM)
- VAT1 (vesicle amine transport 1): (immune cell enriched, 104.5 nTPM)
- HPGD: (group enriched, 123.8 nTPM)
- SLC12A6: (group enriched, 15.2 nTPM)
- CCDC171: (immune cell enhanced, 2.4 nTPM)
- CACNG8: (immune cell enriched, 5.4 nTPM)
- TPST1: (immune cell enhanced, 52.5 nTPM)
- FAM168A: (immune cell enhanced, 6.0 nTPM)
- LOC730098: (immune cell enhanced, 18.3 nTPM)
- ARL6IP6: (group enriched, 429.8 nTPM)
- HRH2: (immune cell enhanced, 106.4 nTPM)
- AKAP5: (immune cell enriched, 2.9 nTPM)
- SPMIP5: (immune cell enriched, 10.2 nTPM)
- PLCB4: (group enriched, 1.8 nTPM)
- P2RY10: (immune cell enhanced, 256.9 nTPM)
- SH3BP4: (group enriched, 1.0 nTPM)
- APLF: (immune cell enhanced, 7.1 nTPM)
- ABHD4: (immune cell enhanced, 39.4 nTPM)
- SMC4: (immune cell enhanced, 74.6 nTPM)
- SNX27: (group enriched, 21.6 nTPM)
- SPAG5: (group enriched, 11.7 nTPM)
- CHTF18: (immune cell enhanced, 2.5 nTPM)
- KLHL35: (immune cell enhanced, 2.6 nTPM)
- LGALS8 (galectin 8): (immune cell enhanced, 119.5 nTPM)
- MICAL3: (immune cell enriched, 11.2 nTPM)
- EFCAB5 (EF-hand calcium binding domain 5): (immune cell enhanced, 2.4 nTPM)
- NRIP3: (immune cell enriched, 13.2 nTPM)
- PROKR2: (immune cell enhanced, 1.2 nTPM)
- SORD: (group enriched, 87.7 nTPM)
- CCDC88A: (group enriched, 6.1 nTPM)
- OSBPL1A: (immune cell enriched, 93.6 nTPM)
- LIN7A: (group enriched, 18.9 nTPM)
- RAB27A: (immune cell enhanced, 262.4 nTPM)
- RTN2: (group enriched, 6.2 nTPM)
- GTF2H2C: (immune cell enhanced, 10.3 nTPM)
- SASS6: (immune cell enhanced, 3.9 nTPM)
- ZFYVE16: (immune cell enhanced, 21.3 nTPM)
- NIN: (immune cell enhanced, 24.6 nTPM)
- TMEM106A: (immune cell enriched, 26.7 nTPM)
- LEPR: (immune cell enhanced, 5.0 nTPM)
- RNASE2: (group enriched, 459.4 nTPM)
- MYLK: (immune cell enhanced, 3.7 nTPM)
- NIPSNAP3B: (immune cell enhanced, 2.8 nTPM)
- ALDH8A1: (immune cell enhanced, 2.4 nTPM)
- KCNJ6 (potassium inwardly rectifying channel subfamily J member 6): (immune cell enhanced, 2.0 nTPM)
- TMEM44: (group enriched, 3.6 nTPM)
- PLGRKT: (immune cell enhanced, 245.6 nTPM)
- CCNP (cyclin P): (immune cell enriched, 4.5 nTPM)
- BRCA1: (group enriched, 6.2 nTPM)
- SHOX: (immune cell enhanced, 5.1 nTPM)
- AKR1C3: (group enriched, 244.9 nTPM)
- DENND6A: (immune cell enriched, 18.6 nTPM)
- TNRC6C: (immune cell enriched, 13.1 nTPM)
- TPGS2: (immune cell enhanced, 267.4 nTPM)
- TRPM6: (group enriched, 23.2 nTPM)
- STMP1 (short transmembrane mitochondrial protein 1): (group enriched, 433.1 nTPM)
- IGHJ3: (group enriched, 9.0 nTPM)
- BIRC6 (baculoviral IAP repeat containing 6): (immune cell enriched, 9.7 nTPM)
- RAB37: (immune cell enhanced, 269.5 nTPM)
- UBQLN4: (immune cell enriched, 9.6 nTPM)
- C20orf203 (chromosome 20 open reading frame 203): (immune cell enriched, 1.0 nTPM)
- TOGARAM1: (immune cell enriched, 4.8 nTPM)
- MS4A2: (immune cell enriched, 275.8 nTPM)
- ZNF440: (immune cell enriched, 12.5 nTPM)
- NCOR2: (immune cell enhanced, 6.1 nTPM)
- DDTL: (immune cell enriched, 1.0 nTPM)
- DACT3: (immune cell enhanced, 2.4 nTPM)
- OR2A4: (immune cell enriched, 11.9 nTPM)
- WFDC11: (immune cell enriched, 2.3 nTPM)
- ZNF565: (immune cell enhanced, 16.3 nTPM)
- HNF4A (hepatocyte nuclear factor 4 alpha): (immune cell enhanced, 1.8 nTPM)
- HAL (histidine ammonia-lyase): (group enriched, 57.0 nTPM)
- C21orf91: (immune cell enhanced, 111.2 nTPM)
- SSH3: (immune cell enhanced, 11.6 nTPM)
- NMT2: (group enriched, 14.5 nTPM)
- KY (kyphoscoliosis peptidase): (group enriched, 5.7 nTPM)
- RNF227: (immune cell enriched, 17.6 nTPM)
- HPGDS: (immune cell enriched, 18.2 nTPM)
- TTC8: (immune cell enhanced, 13.7 nTPM)
- CAPN12: (group enriched, 59.4 nTPM)
- RTN4: (immune cell enhanced, 97.5 nTPM)
- KCNK16: (immune cell enriched, 2.1 nTPM)
- PLD1: (immune cell enhanced, 7.9 nTPM)
- KDM6B (lysine demethylase 6B): (group enriched, 3.6 nTPM)
- APBB3: (immune cell enhanced, 5.7 nTPM)
- HK3: (immune cell enhanced, 571.4 nTPM)
- CA2: (immune cell enhanced, 51.1 nTPM)
- CASK: (immune cell enriched, 46.8 nTPM)
- AKR1C1: (immune cell enhanced, 1.5 nTPM)
- TACR1: (immune cell enriched, 2.2 nTPM)
- PRXL2C: (immune cell enhanced, 46.1 nTPM)
- TSPAN2: (group enriched, 109.9 nTPM)
- DAPK2 (death associated protein kinase 2): (group enriched, 64.8 nTPM)
- USP49: (immune cell enriched, 3.6 nTPM)
- ENTPD5: (group enriched, 18.4 nTPM)
- GOLGA6L4: (group enriched, 1.1 nTPM)
- CCDC194: (immune cell enhanced, 2.0 nTPM)
- ELL2: (immune cell enhanced, 7.0 nTPM)
- SLC26A2: (immune cell enhanced, 4.1 nTPM)
- ASAP2 (ArfGAP with SH3 domain, ankyrin repeat and PH domain 2): (immune cell enriched, 2.7 nTPM)
- EVA1B: (immune cell enhanced, 4.3 nTPM)
- PTGER3: (immune cell enriched, 40.2 nTPM)
- SERP2 (stress associated endoplasmic reticulum protein family member 2): (immune cell enhanced, 2.6 nTPM)
- THRB: (group enriched, 7.2 nTPM)
- MCTP1: (group enriched, 37.1 nTPM)
- MFAP3L: (group enriched, 5.7 nTPM)
- PAPSS1: (group enriched, 322.6 nTPM)
- GPR173: (immune cell enriched, 3.9 nTPM)
- RBBP9: (immune cell enhanced, 9.3 nTPM)
- SLC22A16: (immune cell enhanced, 5.8 nTPM)
- FGF23: (immune cell enhanced, 9.0 nTPM)
- SFN: (immune cell enriched, 5.9 nTPM)
- C21orf58: (immune cell enriched, 4.4 nTPM)
- GRB10: (group enriched, 10.1 nTPM)
- NOTCH2NLA: (group enriched, 40.4 nTPM)
- C12orf76: (immune cell enhanced, 46.8 nTPM)
- KCTD19: (group enriched, 1.5 nTPM)
- GALNT3: (immune cell enhanced, 50.8 nTPM)
- CMTM1: (group enriched, 8.8 nTPM)
- BCAR3: (immune cell enhanced, 2.0 nTPM)
- CCDC126: (immune cell enriched, 480.6 nTPM)
- C5orf22 (chromosome 5 open reading frame 22): (immune cell enriched, 27.9 nTPM)
- ING5: (immune cell enhanced, 21.4 nTPM)
- DEFB105A: (immune cell enhanced, 2.9 nTPM)
- DRAXIN: (immune cell enhanced, 2.4 nTPM)
- RFLNB: (immune cell enhanced, 202.1 nTPM)
- BPIFC: (immune cell enriched, 1.5 nTPM)
- SERPINB2: (immune cell enhanced, 22.1 nTPM)
- CDH20: (immune cell enriched, 2.3 nTPM)
- CDH2: (group enriched, 1.7 nTPM)
- OR52N2: (immune cell enriched, 4.0 nTPM)
- CRACR2B (calcium release activated channel regulator 2B): (group enriched, 3.4 nTPM)
- SYCP2L: (group enriched, 1.7 nTPM)
- EDARADD: (immune cell enriched, 49.4 nTPM)
- AK7: (immune cell enriched, 9.1 nTPM)
- CDK14: (group enriched, 9.1 nTPM)
- CMTM5: (immune cell enriched, 20.8 nTPM)
- NRIP2: (immune cell enriched, 3.7 nTPM)
- ADGRE2: (group enriched, 70.2 nTPM)
- UBALD2: (group enriched, 7.8 nTPM)
- ST3GAL4: (group enriched, 112.4 nTPM)
- ZFP57: (immune cell enriched, 11.3 nTPM)
- PDLIM7: (group enriched, 178.3 nTPM)
- HEATR5A: (immune cell enhanced, 121.1 nTPM)
- SLC2A3: (group enriched, 166.9 nTPM)
- PRC1: (immune cell enriched, 34.4 nTPM)
- STON1: (group enriched, 1.9 nTPM)
- BCL2L10: (immune cell enhanced, 1.4 nTPM)
- FBXW7: (immune cell enhanced, 20.9 nTPM)
- FANCI: (immune cell enhanced, 22.3 nTPM)
- GNA14: (immune cell enriched, 27.4 nTPM)
- ENSG00000254979: (immune cell enriched, 3.6 nTPM)
- CABYR: (group enriched, 5.6 nTPM)
- LYPD6B (LY6/PLAUR domain containing 6B): (immune cell enriched, 13.8 nTPM)
- ADORA2B: (immune cell enhanced, 17.3 nTPM)
- DRC7: (immune cell enriched, 10.9 nTPM)
- FAM81B: (immune cell enriched, 6.7 nTPM)
- RHOQ (ras homolog family member Q): (group enriched, 1.5 nTPM)
- OBSL1: (group enriched, 4.4 nTPM)
- MS4A6A (membrane spanning 4-domains A6A): (group enriched, 524.7 nTPM)
- CRACR2A: (immune cell enhanced, 16.9 nTPM)
- IFFO2: (immune cell enriched, 12.6 nTPM)
- TERB1: (immune cell enhanced, 1.8 nTPM)
- MARVELD3 (MARVEL domain containing 3): (immune cell enhanced, 1.5 nTPM)
- TRAPPC8: (immune cell enhanced, 8.7 nTPM)
- STX3: (group enriched, 42.5 nTPM)
- TIGD2: (immune cell enriched, 11.7 nTPM)
- PRSS21 (serine protease 21): (group enriched, 16.2 nTPM)
- SLC19A3: (immune cell enhanced, 6.9 nTPM)
- LRCH3: (immune cell enhanced, 39.0 nTPM)
- LRRC37A2: (immune cell enhanced, 1.7 nTPM)
- ZBTB6: (immune cell enhanced, 10.7 nTPM)
- RNF130: (group enriched, 262.7 nTPM)
- FRMPD1: (immune cell enhanced, 3.4 nTPM)
- PYGM: (immune cell enriched, 8.3 nTPM)
- CDC14B: (immune cell enriched, 10.9 nTPM)
- AKAP17A: (immune cell enhanced, 4.5 nTPM)
- TSNAX: (immune cell enhanced, 194.6 nTPM)
- HDC: (immune cell enriched, 686.7 nTPM)
- ARRDC4: (group enriched, 1.1 nTPM)
- TENT5C: (immune cell enhanced, 29.5 nTPM)
- ITGB8: (immune cell enriched, 16.4 nTPM)
- HCAR1: (immune cell enhanced, 1.7 nTPM)
- JAK2: (immune cell enhanced, 133.0 nTPM)
- PDE6G: (group enriched, 127.6 nTPM)
- KCTD11: (immune cell enhanced, 9.5 nTPM)
- GATA6: (immune cell enriched, 4.0 nTPM)
- PPM1H: (immune cell enhanced, 2.9 nTPM)
- H3C10: (group enriched, 115.9 nTPM)
- GGT5: (immune cell enhanced, 2.3 nTPM)
- PLEKHA5: (immune cell enriched, 10.9 nTPM)
- AGAP6: (immune cell enhanced, 1.3 nTPM)
- CDADC1: (immune cell enriched, 9.9 nTPM)
- TP53INP1: (immune cell enhanced, 54.8 nTPM)
- GATAD2B: (immune cell enhanced, 4.9 nTPM)
- MTURN: (immune cell enhanced, 8.3 nTPM)
- NLRP3: (immune cell enhanced, 129.9 nTPM)
- TTC19: (immune cell enhanced, 5.2 nTPM)
- RASGRP3: (group enriched, 13.4 nTPM)
- SGO1: (group enriched, 10.2 nTPM)
- ADAM8: (group enriched, 107.8 nTPM)
- RHOB: (group enriched, 5.6 nTPM)
- KCNE3: (group enriched, 51.7 nTPM)
- ENSG00000287856: (immune cell enhanced, 59.7 nTPM)
- OR2C3: (immune cell enriched, 1.9 nTPM)
- ODAPH: (immune cell enriched, 10.7 nTPM)
- TCN1: (immune cell enriched, 2379.0 nTPM)
- KIF18A: (immune cell enhanced, 4.2 nTPM)
- CRB1: (immune cell enriched, 7.8 nTPM)
- SMCR8: (immune cell enhanced, 2.5 nTPM)
- DHDH (dihydrodiol dehydrogenase): (immune cell enhanced, 4.3 nTPM)
- FCHO2: (immune cell enhanced, 19.4 nTPM)
- HMGA2: (immune cell enhanced, 1.5 nTPM)
- IL2RA: (group enriched, 192.6 nTPM)
- PLD3: (immune cell enriched, 1768.4 nTPM)
- ZNF726: (group enriched, 7.8 nTPM)
- S1PR2: (immune cell enhanced, 44.9 nTPM)
- MAF: (immune cell enriched, 38.1 nTPM)
- GCNT4: (immune cell enhanced, 22.5 nTPM)
- ENSG00000258465: (immune cell enriched, 1.0 nTPM)
- ANGPT2: (immune cell enhanced, 1.6 nTPM)
- PEX11G: (immune cell enhanced, 24.5 nTPM)
- ITGA2B: (immune cell enriched, 65.1 nTPM)
- MTARC1: (group enriched, 31.2 nTPM)
- CNRIP1: (immune cell enriched, 12.3 nTPM)
- ZC3HAV1L: (immune cell enriched, 10.2 nTPM)
- TEKT3: (immune cell enhanced, 1.7 nTPM)
- LAT: (group enriched, 308.6 nTPM)
- ENSG00000288796: (group enriched, 174.4 nTPM)
- SELP: (immune cell enhanced, 8.2 nTPM)
- TEC: (group enriched, 20.8 nTPM)
- SLCO4C1: (immune cell enhanced, 9.5 nTPM)
- SOCS2: (immune cell enriched, 178.7 nTPM)
- SHB: (immune cell enriched, 2.2 nTPM)
- TUBA1C (tubulin alpha 1c): (immune cell enhanced, 99.3 nTPM)
- FCER1A: (immune cell enriched, 21795.4 nTPM)
- PLTP: (immune cell enhanced, 33.2 nTPM)
- KCNC1: (group enriched, 3.3 nTPM)
- IL17RB: (immune cell enhanced, 1.3 nTPM)
- PTGS1: (immune cell enhanced, 28.8 nTPM)
- PIGA: (immune cell enhanced, 23.4 nTPM)
- MT-ATP6: (immune cell enhanced, 15232.5 nTPM)
- FIGN: (immune cell enriched, 3.3 nTPM)
- ACSS2: (immune cell enhanced, 34.5 nTPM)
- TCF7L1: (immune cell enhanced, 5.0 nTPM)
- SLC2A14: (immune cell enhanced, 3.7 nTPM)
- C2CD3: (immune cell enhanced, 21.8 nTPM)
- DACH1: (group enriched, 6.0 nTPM)
- DYDC1: (immune cell enriched, 1.7 nTPM)
- SGO2: (immune cell enhanced, 16.8 nTPM)
- OTUD6A: (immune cell enhanced, 1.1 nTPM)
- NDST1: (group enriched, 1.4 nTPM)
- ZNF69: (immune cell enhanced, 12.5 nTPM)
- CAV2: (immune cell enriched, 97.0 nTPM)
- CRTC3: (immune cell enhanced, 14.3 nTPM)
- EPAS1: (group enriched, 20.7 nTPM)
- SULT2A1: (immune cell enhanced, 2.4 nTPM)
- UGT2B11: (group enriched, 4.7 nTPM)
- PTDSS1: (immune cell enhanced, 10.4 nTPM)
- CAV1: (group enriched, 14.6 nTPM)
- CMIP: (immune cell enhanced, 3.0 nTPM)
- PMAIP1: (immune cell enhanced, 170.1 nTPM)
- SWT1: (immune cell enhanced, 14.2 nTPM)
- PAEP: (group enriched, 3.1 nTPM)
- DNAJC2: (immune cell enhanced, 61.6 nTPM)
- ZFYVE9: (immune cell enhanced, 1.3 nTPM)
- SIAE: (immune cell enhanced, 7.5 nTPM)
- LPAR4: (immune cell enriched, 7.8 nTPM)
- DENND2C (DENN domain containing 2C): (immune cell enhanced, 3.0 nTPM)
- TGFA: (group enriched, 11.4 nTPM)
- CASP3: (group enriched, 491.1 nTPM)
- TBC1D13: (immune cell enhanced, 23.0 nTPM)
- OR7D4: (immune cell enhanced, 1.3 nTPM)
- MADD (MAP kinase activating death domain): (immune cell enhanced, 22.6 nTPM)
- CPEB3: (immune cell enhanced, 2.6 nTPM)
- SLC36A1 (solute carrier family 36 member 1): (group enriched, 21.8 nTPM)
- MAST4: (immune cell enhanced, 15.2 nTPM)
- AXIN2: (immune cell enhanced, 3.2 nTPM)
- MGAT3: (immune cell enhanced, 1.4 nTPM)
- TARM1: (immune cell enhanced, 1.1 nTPM)
- FAM89A: (immune cell enhanced, 1.4 nTPM)
- TMEM164: (immune cell enhanced, 59.8 nTPM)
- VWA5A (von Willebrand factor A domain containing 5A): (immune cell enriched, 58.2 nTPM)
- GABRP: (immune cell enhanced, 11.8 nTPM)
- DDX24: (immune cell enhanced, 7.6 nTPM)
- MAFF: (group enriched, 23.9 nTPM)
- MYB: (group enriched, 4.5 nTPM)
- CADM2: (immune cell enriched, 6.0 nTPM)
- BTK (Bruton tyrosine kinase): (immune cell enriched, 515.1 nTPM)
- OSM: (group enriched, 65.5 nTPM)
- BRDT: (immune cell enhanced, 1.4 nTPM)
- H4C12 (H4 clustered histone 12): (immune cell enhanced, 161.4 nTPM)
- IQGAP2: (immune cell enhanced, 21.3 nTPM)
- TDP2: (group enriched, 75.8 nTPM)
- RUNX1: (immune cell enhanced, 24.0 nTPM)
- HMGB2: (immune cell enhanced, 802.1 nTPM)
- H2AC18: (immune cell enriched, 237.7 nTPM)
- KRT81: (immune cell enriched, 171.6 nTPM)
- LPCAT2: (immune cell enhanced, 151.7 nTPM)
- H2AC17: (immune cell enhanced, 63.8 nTPM)
- GABRG2: (immune cell enhanced, 4.6 nTPM)
- SPATA21: (immune cell enhanced, 1.7 nTPM)
- OR6K6: (immune cell enriched, 3.7 nTPM)
- BACE2: (group enriched, 2.9 nTPM)
- IL17B: (immune cell enriched, 1.2 nTPM)
- MEX3C: (immune cell enhanced, 9.8 nTPM)
- RHOXF1P3: (group enriched, 38.1 nTPM)
- IFI27L1: (immune cell enhanced, 16.1 nTPM)
- EPHA4: (group enriched, 1.6 nTPM)
- COQ7: (group enriched, 40.4 nTPM)
- NR5A2: (immune cell enhanced, 2.3 nTPM)
- CEBPA: (group enriched, 16.1 nTPM)
- OSGIN2: (group enriched, 21.8 nTPM)
- CHST14 (carbohydrate sulfotransferase 14): (immune cell enhanced, 7.5 nTPM)
- CAPN15: (group enriched, 4.7 nTPM)
- MINDY1: (group enriched, 99.8 nTPM)
- POU5F1B: (immune cell enhanced, 1.3 nTPM)
- ANKRD40CL: (immune cell enhanced, 3.8 nTPM)
- C1orf210: (immune cell enriched, 2.2 nTPM)
- PRKG1: (immune cell enriched, 7.3 nTPM)
- TM6SF1: (group enriched, 77.1 nTPM)
- HSH2D: (immune cell enhanced, 233.0 nTPM)
- SLC10A3 (solute carrier family 10 member 3): (immune cell enriched, 218.9 nTPM)
- MT-ATP8: (immune cell enriched, 10767.2 nTPM)
- SULF2: (group enriched, 22.2 nTPM)
- LEFTY1: (immune cell enriched, 16.9 nTPM)
- CCBE1: (immune cell enriched, 8.9 nTPM)
- CELA1 (chymotrypsin like elastase 1): (immune cell enhanced, 12.6 nTPM)
- TSEN34: (group enriched, 5.0 nTPM)
- HRH4: (group enriched, 212.9 nTPM)
- SCGB3A2 (secretoglobin family 3A member 2): (immune cell enriched, 72.2 nTPM)
- ORAI2: (group enriched, 7.0 nTPM)
- SH3BP5L: (group enriched, 7.7 nTPM)
- TRIM51: (immune cell enriched, 11.2 nTPM)
- ANGPTL4: (immune cell enhanced, 3.3 nTPM)
- CD46: (group enriched, 301.2 nTPM)
- DUSP6: (immune cell enhanced, 1642.6 nTPM)
- CENPE: (immune cell enhanced, 2.9 nTPM)
- TMEM140: (group enriched, 360.4 nTPM)
- CR1: (group enriched, 53.8 nTPM)
- MAP3K7CL: (immune cell enhanced, 52.9 nTPM)
- PRR23C: (immune cell enhanced, 1.0 nTPM)
- DBF4: (immune cell enhanced, 1.0 nTPM)
- CD9: (group enriched, 1961.8 nTPM)
- SMIM31: (immune cell enhanced, 1.0 nTPM)
- CHST11: (group enriched, 12.8 nTPM)
- SCGB1C1: (group enriched, 4.9 nTPM)
- F2RL2: (immune cell enriched, 10.3 nTPM)
- ROPN1L: (group enriched, 45.2 nTPM)
- ENPP3: (immune cell enriched, 30.6 nTPM)
- IL3RA (interleukin 3 receptor subunit alpha): (immune cell enriched, 2669.0 nTPM)
- TRIM33: (immune cell enhanced, 13.2 nTPM)
- FAM240B (family with sequence similarity 240 member B): (immune cell enhanced, 4.2 nTPM)
- PRELID3A (PRELI domain containing 3A): (immune cell enhanced, 3.0 nTPM)
- SIX3 (SIX homeobox 3): (immune cell enhanced, 1.4 nTPM)
- ELK4: (immune cell enriched, 6.7 nTPM)
- PLPP5: (group enriched, 80.7 nTPM)
- CPB1: (immune cell enhanced, 4.0 nTPM)
- SPATS2L: (immune cell enhanced, 47.7 nTPM)
- PRNP: (immune cell enriched, 879.6 nTPM)
- DNAH8: (immune cell enriched, 2.5 nTPM)
- E2F6: (immune cell enriched, 7.8 nTPM)
- CACNG6: (group enriched, 13.4 nTPM)
- INMT: (immune cell enhanced, 1.4 nTPM)
- SNCAIP: (immune cell enriched, 7.6 nTPM)
- PRG2: (immune cell enriched, 7.3 nTPM)
- IL33R: (group enriched, 38.4 nTPM)
- GP9 (glycoprotein IX platelet): (group enriched, 29.4 nTPM)
- CLU: (immune cell enriched, 773.3 nTPM)
- SAMSN1: (immune cell enhanced, 315.4 nTPM)
- CDKL5: (immune cell enhanced, 5.7 nTPM)
- CCR3: (group enriched, 3400.3 nTPM)
- HACL1: (immune cell enriched, 115.8 nTPM)
- ATL1: (immune cell enriched, 12.9 nTPM)
- ZC2HC1A: (immune cell enhanced, 25.6 nTPM)
- TSPAN16: (group enriched, 16.6 nTPM)
- CKAP4: (immune cell enhanced, 107.4 nTPM)
- TIGD3: (group enriched, 7.8 nTPM)
- CREG1: (group enriched, 55.9 nTPM)
- MPZL3: (group enriched, 44.4 nTPM)
- FCGR2B: (immune cell enhanced, 328.6 nTPM)
- SLC26A1: (immune cell enriched, 5.4 nTPM)
- ASB12: (immune cell enhanced, 1.1 nTPM)
- SMAD1: (immune cell enhanced, 46.5 nTPM)
- RNF32: (immune cell enriched, 12.5 nTPM)
- MECP2: (immune cell enhanced, 48.3 nTPM)
- FBLIM1: (immune cell enhanced, 1.5 nTPM)
- FAM124B: (immune cell enhanced, 29.7 nTPM)
- SLFN12: (immune cell enhanced, 54.5 nTPM)
- MT-ND2: (immune cell enriched, 16897.8 nTPM)
- FNBP1L: (immune cell enriched, 7.3 nTPM)
- SMG1: (immune cell enhanced, 34.7 nTPM)
- NUPR1: (immune cell enriched, 15.2 nTPM)
- CCDC200: (immune cell enhanced, 8.3 nTPM)
- CENPU (centromere protein U): (group enriched, 20.7 nTPM)
- RCHY1: (immune cell enhanced, 28.0 nTPM)
- TUBB1: (group enriched, 63.2 nTPM)
- CDAN1: (immune cell enhanced, 1.0 nTPM)
- INCENP: (group enriched, 1.2 nTPM)
- NFE2: (group enriched, 1493.0 nTPM)
- RYR3: (immune cell enriched, 1.9 nTPM)
- PPP1R9A: (group enriched, 6.9 nTPM)
- MAP4K5: (group enriched, 18.9 nTPM)
- SELENOK: (immune cell enriched, 326.8 nTPM)
- SLC7A8: (immune cell enhanced, 8.3 nTPM)
- MBOAT2: (group enriched, 4.7 nTPM)
- STX11: (group enriched, 55.8 nTPM)
- CC2D1B: (immune cell enhanced, 10.3 nTPM)
- RGS2: (group enriched, 3275.4 nTPM)
- FBXO30: (immune cell enriched, 9.3 nTPM)
- ZNF185: (immune cell enhanced, 48.9 nTPM)
- PPP1R10: (immune cell enhanced, 7.8 nTPM)
- OR7G2 (olfactory receptor family 7 subfamily G member 2): (immune cell enhanced, 1.5 nTPM)
- EVA1C: (group enriched, 1.1 nTPM)
- SPINK4: (immune cell enriched, 1.8 nTPM)
- ALS2: (group enriched, 22.8 nTPM)
- GP1BB: (group enriched, 73.7 nTPM)
- GMPR: (immune cell enhanced, 14.9 nTPM)
- BBC3: (group enriched, 4.6 nTPM)
- TIMM22: (immune cell enriched, 4.0 nTPM)
- JAZF1: (immune cell enhanced, 25.8 nTPM)
- RAB31: (immune cell enhanced, 138.4 nTPM)
- EFCAB11: (immune cell enhanced, 14.5 nTPM)
- OTUD7B: (immune cell enhanced, 2.0 nTPM)
- RHEBL1 (RHEB like 1): (immune cell enhanced, 16.1 nTPM)
- NCF1: (group enriched, 1230.4 nTPM)
- ATP9A: (immune cell enriched, 4.4 nTPM)
- ACOX1: (group enriched, 61.8 nTPM)
- ABR: (immune cell enriched, 9.0 nTPM)
- SEMA3C: (immune cell enriched, 49.7 nTPM)
- HGF: (immune cell enriched, 94.6 nTPM)
- FAM86B1: (group enriched, 1.1 nTPM)
- ELOVL7: (group enriched, 1.9 nTPM)
- DSG3: (immune cell enriched, 8.1 nTPM)
- IL5RA: (group enriched, 179.4 nTPM)
- PPP1R3B: (group enriched, 53.3 nTPM)
- REPS2: (group enriched, 5.8 nTPM)
- CRBN: (immune cell enhanced, 309.4 nTPM)
- TREML1: (immune cell enriched, 91.2 nTPM)
- PIERCE2: (immune cell enhanced, 4.7 nTPM)
- FAM117A: (immune cell enhanced, 50.5 nTPM)
- GOLM1: (group enriched, 2.2 nTPM)
- CATSPER1 (cation channel sperm associated 1): (immune cell enhanced, 16.9 nTPM)
- TSC22D1: (immune cell enhanced, 44.9 nTPM)
- NRROS: (immune cell enhanced, 4.2 nTPM)
- CD244: (immune cell enriched, 473.6 nTPM)
- SCARB2: (group enriched, 11.7 nTPM)
- TMEM255B: (immune cell enriched, 31.2 nTPM)
- CCNA1: (immune cell enriched, 49.6 nTPM)
- EME1: (immune cell enriched, 18.7 nTPM)
- RAD9B: (immune cell enriched, 4.7 nTPM)
- MFSD2B: (immune cell enriched, 2.9 nTPM)

Gene class: Elevated expression in basophil (blood cell)
